Organism: Homo sapiens
Source: miEAA, Cellular miRNAome Highly expressed mature

microRNAs (10):
- hsa-let-7a-5p
- hsa-let-7f-5p
- hsa-miR-100-5p
- hsa-miR-125b-5p
- hsa-miR-199b-5p
- hsa-miR-21-5p
- hsa-miR-22-3p
- hsa-miR-222-3p
- hsa-miR-92a-3p
- hsa-miR-99b-5p

microRNA set: Highly expressed in Fibroblast periodontal ligament fetal
